Organism: Homo sapiens
Source: miEAA, GO Annotations indirect mature

microRNAs (152):
hsa-let-7a-2-3p, hsa-let-7c-5p, hsa-let-7g-3p, hsa-let-7g-5p, hsa-miR-1207-5p, hsa-miR-122-5p, hsa-miR-1233-5p, hsa-miR-1249-5p, hsa-miR-1251-5p, hsa-miR-1265, hsa-miR-1273h-5p, hsa-miR-1287-3p, hsa-miR-1289, hsa-miR-1321, hsa-miR-133a-3p, hsa-miR-133b, hsa-miR-149-3p, hsa-miR-184, hsa-miR-1909-3p, hsa-miR-1913, hsa-miR-1915-5p, hsa-miR-197-5p, hsa-miR-1972, hsa-miR-1976, hsa-miR-198,
hsa-miR-218-5p, hsa-miR-23b-3p, hsa-miR-298, hsa-miR-30a-5p, hsa-miR-30b-3p, hsa-miR-3120-3p, hsa-miR-3132, hsa-miR-3150b-3p, hsa-miR-3154, hsa-miR-3165, hsa-miR-3179, hsa-miR-324-3p, hsa-miR-326, hsa-miR-34a-5p, hsa-miR-3605-5p, hsa-miR-361-3p, hsa-miR-3619-3p, hsa-miR-363-5p, hsa-miR-3652, hsa-miR-3671, hsa-miR-3688-5p, hsa-miR-3689a-3p, hsa-miR-3689b-3p, hsa-miR-3689c, hsa-miR-3690,
hsa-miR-371a-5p, hsa-miR-371b-5p, hsa-miR-372-5p, hsa-miR-373-5p, hsa-miR-3919, hsa-miR-3940-3p, hsa-miR-4257, hsa-miR-4292, hsa-miR-4308, hsa-miR-4313, hsa-miR-4430, hsa-miR-4436b-3p, hsa-miR-4451, hsa-miR-4467, hsa-miR-4468, hsa-miR-4474-5p, hsa-miR-449b-3p, hsa-miR-4505, hsa-miR-4510, hsa-miR-455-3p, hsa-miR-4632-5p, hsa-miR-4650-5p, hsa-miR-4651, hsa-miR-4676-5p, hsa-miR-4685-5p,
hsa-miR-4689, hsa-miR-4691-3p, hsa-miR-4709-3p, hsa-miR-4710, hsa-miR-4711-5p, hsa-miR-4722-3p, hsa-miR-4728-5p, hsa-miR-4739, hsa-miR-4749-3p, hsa-miR-4756-5p, hsa-miR-4763-3p, hsa-miR-4764-5p, hsa-miR-4776-5p, hsa-miR-4779, hsa-miR-4784, hsa-miR-4804-5p, hsa-miR-484, hsa-miR-491-5p, hsa-miR-502-5p, hsa-miR-5197-3p, hsa-miR-520a-5p, hsa-miR-525-5p, hsa-miR-5586-3p, hsa-miR-5684, hsa-miR-575,
hsa-miR-5787, hsa-miR-587, hsa-miR-608, hsa-miR-6081, hsa-miR-6127, hsa-miR-6129, hsa-miR-6130, hsa-miR-6133, hsa-miR-616-5p, hsa-miR-6721-5p, hsa-miR-6722-3p, hsa-miR-6727-3p, hsa-miR-6732-5p, hsa-miR-6735-5p, hsa-miR-6745, hsa-miR-6747-3p, hsa-miR-6752-5p, hsa-miR-6753-5p, hsa-miR-6755-5p, hsa-miR-6756-5p, hsa-miR-6758-5p, hsa-miR-6766-5p, hsa-miR-6770-3p, hsa-miR-6770-5p, hsa-miR-6778-5p,
hsa-miR-6779-5p, hsa-miR-6780a-5p, hsa-miR-6785-5p, hsa-miR-6791-5p, hsa-miR-6797-5p, hsa-miR-6799-5p, hsa-miR-6825-5p, hsa-miR-6837-5p, hsa-miR-6838-3p, hsa-miR-6841-3p, hsa-miR-6842-3p, hsa-miR-6842-5p, hsa-miR-6856-5p, hsa-miR-6858-3p, hsa-miR-6858-5p, hsa-miR-6873-5p, hsa-miR-6879-5p, hsa-miR-6880-5p, hsa-miR-6883-5p, hsa-miR-6894-5p, hsa-miR-7106-5p, hsa-miR-7110-5p, hsa-miR-7152-3p, hsa-miR-7843-5p, hsa-miR-7854-3p,
hsa-miR-8071, hsa-miR-922

microRNA set: suppression by virus of host apoptotic process (GO:0019050)
